Organism: Rattus norvegicus
Source: Rat Genome Database disease ontology annotations
Evidence codes: ISO sequence orthology

Genes annotated directly (2):
- Ebp (EBP, cholestenol delta-isomerase): ISO PMID:10391218; ISO from CTD PMID:18176751
- Arsl (arylsulfatase L): susceptibility, ISO PMID:9409863

Further genes annotated to more specific terms (7):
Agps, Far1, Gnpat, Hdac6, Nsdhl, Pex5, Pex7

Disease: chondrodysplasia punctata
A syndrome that is characterized by abnormal calcification of the epiphyses, causing stippling in radiography.
Identifier: DOID:2581
Synonyms: chondrodysplasia calcificans congenita; chondrodysplasia punctata congenita; chondrodysplasia punctata syndrome; chondrodystrophia calcificans congenita; dysplasia epiphysialis punctata; stippled epiphyses
Parent terms: is a monogenic disease; is a syndrome; is a osteochondrodysplasia
Child terms with annotated genes: X-linked chondrodysplasia punctata 1 (3); X-linked chondrodysplasia punctata 2 (2); rhizomelic chondrodysplasia punctata (5)
